Organism: Mus musculus
Source: miEAA, GO Annotations indirect mature

microRNAs (45):
mmu-miR-1192, mmu-miR-150-5p, mmu-miR-17-5p, mmu-miR-185-5p, mmu-miR-188-5p, mmu-miR-1942, mmu-miR-1943-5p, mmu-miR-2136, mmu-miR-218-5p, mmu-miR-297b-3p, mmu-miR-3065-5p, mmu-miR-3071-5p, mmu-miR-3090-3p, mmu-miR-3102-3p, mmu-miR-3105-3p, mmu-miR-335-3p, mmu-miR-344d-3p, mmu-miR-344e-3p, mmu-miR-3473a, mmu-miR-362-5p, mmu-miR-410-3p, mmu-miR-425-5p, mmu-miR-466a-3p, mmu-miR-466d-3p, mmu-miR-466d-5p,
mmu-miR-466e-3p, mmu-miR-466i-5p, mmu-miR-466k, mmu-miR-466l-5p, mmu-miR-466n-3p, mmu-miR-467g, mmu-miR-495-3p, mmu-miR-504-5p, mmu-miR-5104, mmu-miR-5127, mmu-miR-532-3p, mmu-miR-669a-5p, mmu-miR-669f-3p, mmu-miR-669f-5p, mmu-miR-669l-5p, mmu-miR-669m-3p, mmu-miR-669p-5p, mmu-miR-764-5p, mmu-miR-882, mmu-miR-883b-5p

microRNA set: cellular response to caffeine (GO:0071313)
